Sciurus aestuans: curated Gene Ontology annotations
Source: UniProt-GOA
Evidence codes: ISS sequence or structural similarity

mitochondrial inner membrane (cellular component, GO:0005743)
- MT-CYB (Cytochrome b): located in, ISS
